c-Jun messenger RNA (c-Jun mRNA)
Therapeutic Target Database, literature-reported target

Gene: JUN
Synonyms: V-jun avian sarcoma virus 17 oncogene homolog (mRNA); Transcription factor AP-1 (mRNA); Proto-oncogene c-jun (mRNA); P39 (mRNA); C-jun proto-oncogene (mRNA); Activator protein-1 (mRNA); Activator protein 1 (mRNA); AP1 (mRNA); AP-1 transcription factor (mRNA)
Class: mRNA target
Function: Promotes activity of NR5A1 when phosphorylated by HIPK3 leading to increased steroidogenic gene expression upon cAMP signaling pathway stimulation. Involved in activated KRAS-mediated transcriptional activation of USP28 in colorectal cancer (CRC) cells. Binds to the USP28 promoter in colorectal cancer (CRC) cells. Transcription factor that recognizes and binds to the enhancer heptamer motif 5'-TGA[CG]TCA-3'.

Drugs by highest clinical status
Investigative: [(R)-(+)-deoxytylophorinidine (inhibitor); ISIS 10582; DCB-3503 (inhibitor); Pergularinine (inhibitor)
